Organism: Homo sapiens
Source: miEAA, NPInter mature

microRNAs (23):
- hsa-miR-125a-3p
- hsa-miR-570-3p
- hsa-miR-376c-3p
- hsa-miR-181a-2-3p
- hsa-miR-200c-3p
- hsa-miR-26a-2-3p
- hsa-miR-143-3p
- hsa-miR-429
- hsa-miR-630
- hsa-miR-376b-3p
- hsa-miR-589-3p
- hsa-miR-744-3p
- hsa-miR-200b-3p
- hsa-miR-4308
- hsa-miR-202-3p
- hsa-miR-877-3p
- hsa-miR-4254
- hsa-miR-324-3p
- hsa-miR-15a-3p
- hsa-miR-376a-3p
- hsa-miR-331-3p
- hsa-miR-505-3p
- hsa-miR-148b-3p

microRNA set: NEDD1
